Organism: Homo sapiens
Source: Enrichr library PheWeb 2019
Set type: genes mapped to variants associated with a trait
Resource: http://pheweb.sph.umich.edu/

Genes (17):
AC112693.2 ADCY1 AXDND1 CSMD3 DIAPH3 GPR75-ASB3 HDAC4 HS3ST1 IDUA IGDCC3 KSR2 MN1 PCDH1 RBPMS2 SFXN5 SULT1C4 TBC1D13

Gene list: Strabismus (not specified as paralytic)
